# NCI-H1944

Organism: Homo sapiens
Source: Enrichr library DepMap WG CRISPR Screens Sanger CellLines 2019
Set type: genes whose CRISPR knockout reduces the fitness of a cancer cell line
Resource: https://depmap.org/

Genes (371):
HUS1, MRPS5, SKP2, PGS1, CTU1, DNAJC9, CDK12, NUDCD3, MED24, PYURF, BORA, MBTPS1, TOE1, RBM28, SPRR1B, NDUFAF4, GNB1L, PRP4K, SASS6, ATG9A, MSMO1, H2AB1, MRPS18A, BTF3, TIMM29,
INTS12, WNK1, ADH5, SHQ1, CNOT1, CDAN1, TUBA3D, BTAF1, POU2F1, KANSL1, DNAJC11, QRSL1, CENPU, ACTR1A, IL9R, CIT, EAPP, TTF1, DYNLL1, NDUFA13, FUBP1, BCL2L12, ACTR3, CRIPTO, MRPL17,
GPR61, GOT2, KRTAP9-7, PPP2R2A, KLRC2, H3C8, CDCA5, VCF2, ACTR3C, STAG1, RBM6, VPS37A, CENPO, RWDD4, COG1, SLC25A26, PTP4A1, USE1, GTF2H5, E4F1, CCAR1, CTAG1B, HIRA, LSM10, CENPT,
CD3D, NMT1, MRPL4, VTI1B, KRTAP9-6, NDUFB4, AK4, THG1L, RARS2, ARHGAP11A, COG3, DYNC1LI1, CHTF8, GTF2H2, TEKT4, DRD5, RTRAF, IMMT, FNTB, USP7, OSBP, MAGED4, RPAIN, UFC1, DEFB103B,
CSTF1, ZNF705D, USP36, KATNB1, PDSS1, IFNA4, PSG2, CRLS1, LGALS9, MRPS17, ATP5PF, CCNL1, PTBP1, SINHCAF, HGS, PIK3R4, EIF4G2, IMPDH2, ANAPC15, ZC3H10, ZCRB1, EIF4G1, FECH, HNRNPM, ARPC3,
HEPN1, WAC, PFDN1, NSMCE3, MRPL41, TSEN2, CIP2A, MRPL35, RGPD2, KRT86, IFNL2, MMS19, CCDC12, NXF2, KDM1A, LCMT1, MIS18BP1, YWHAE, NHERF4, KRABD4, NDE1, NDUFA8, YY1, ING3, MAD2L1BP,
KRTAP5-8, YARS2, PIK3C3, WDR46, SUZ12, IST1, MRPL14, FKBPL, TUFM, SEC63, ACLY, GADD45GIP1, LIG1, ALG13, MCMBP, KRAS, PPP2R5E, CCDC86, SRSF6, SHOC2, BUD13, MATR3, RNF168, INO80B, CHCHD3,
MCTS1, TRIR, NDUFAB1, ANKRD49, KRT81, PSMF1, SVBP, GABPB1, RPS19BP1, TFAM, KLF5, HSD17B12, TAF8, PDCD6IP, RSPH9, SFSWAP, XAGE3, DROSHA, MED1, AIFM1, NUTM2F, MRGBP, NELFA, PPAT, TRA2B,
TUBB4B, COMMD3, SGF29, MRPL55, MRPL38, CIAO2A, METAP1, MRPS35, NOP9, CHMP5, CTAGE9, MARS2, XRCC3, YIPF3, UBA5, XCL1, MNAT1, FRG1, CLEC18B, ELF2, SMS, TAS2R46, MTPAP, KRT8, ISY1-RAB43,
INTS10, STIL, RPN2, RBM5, CCDC174, SSX3, NDUFB7, ELP2, TTC4, ATAD5, VHL, USP8, SLC25A5, ATMIN, METAP2, PSME3, DAXX, SNRPA, AMD1, EHMT2, TRAIP, UROD, DDX11, VEZT, CDK4,
MED26, DPPA3, COMMD4, UBE2N, RRAGA, ARMC5, REV1, MICOS10, CEP85, NBAS, CMC1, POTEG, INTS5, TSC22D2, KAT5, USP17L10, FDFT1, CENATAC, COQ4, RRP36, WDR7, RTEL1, PPP4R2, MDM4, KRTAP10-9,
ZRSR2, SAFB, DPY30, MED15, IDI1, TFDP1, ARPC2, ADRM1, H2AB3, AIFM2, SUMO1, SCGB1C1, CXXC1, VPS13D, DYRK1A, ARFRP1, NUMA1, RTTN, COG4, AKTIP, C12orf75, VPS16, TCP11X2, NDOR1, MRPL28,
PAXBP1, ISCA2, MED16, TCERG1, ICE2, LRPPRC, MED12, DCLRE1B, INTS15, CENPQ, EEF1G, ATP5PO, PNMA6A, UBE2S, OIP5, SURF6, HSPD1, DHX33, SOCS3, ACTR8, POU5F1, YPEL5, MBTPS2, CDK2, ZMAT5,
EEF2KMT, TYMS, MVD, XRCC2, CLASRP, FDPS, YWHAZ, TELO2, DSTN, SIGLEC11, INTS14, NDUFS2, POT1, PRR23D1, VCX, SERBP1, SLC25A38, RAD9A, SLC33A1, FAM204A, PPIE, TMEM258, IGLON5, TPI1, CNOT2,
FASN, RNF41, VCX2, SSX1, SUPT4H1, CCNC, DNAJB6, TRIP13, SMARCA2, CTU2, SGO2, PRAC1, KCNJ9, BOLA3, CENPH, MRPL37, DDX17, DCTN4, CYCS, GFER, ATP5F1C
